# Crebbp

Organism: Mus musculus
Source: miEAA, TransmiR Transcription factors precursor

microRNAs (238):
mmu-let-7b, mmu-let-7c-2, mmu-let-7g, mmu-mir-101a, mmu-mir-101b, mmu-mir-101c, mmu-mir-103-1, mmu-mir-106b, mmu-mir-107, mmu-mir-1191b, mmu-mir-1192, mmu-mir-12180, mmu-mir-12182, mmu-mir-12184, mmu-mir-12185, mmu-mir-12186, mmu-mir-12187, mmu-mir-12188, mmu-mir-12193, mmu-mir-12196, mmu-mir-12197, mmu-mir-12201, mmu-mir-125b-2, mmu-mir-126a, mmu-mir-1291,
mmu-mir-132, mmu-mir-143, mmu-mir-145a, mmu-mir-148a, mmu-mir-148b, mmu-mir-151, mmu-mir-15b, mmu-mir-16-2, mmu-mir-186, mmu-mir-1892, mmu-mir-1896, mmu-mir-1905, mmu-mir-1927, mmu-mir-1929, mmu-mir-1930, mmu-mir-1938, mmu-mir-193b, mmu-mir-1943, mmu-mir-1945, mmu-mir-1947, mmu-mir-1948, mmu-mir-1967, mmu-mir-196a-1, mmu-mir-1970c, mmu-mir-1981,
mmu-mir-1983, mmu-mir-199a-1, mmu-mir-199a-2, mmu-mir-203, mmu-mir-203b, mmu-mir-210, mmu-mir-212, mmu-mir-214, mmu-mir-21a, mmu-mir-22, mmu-mir-25, mmu-mir-26b, mmu-mir-29b-2, mmu-mir-29c, mmu-mir-3064, mmu-mir-3066, mmu-mir-3073a, mmu-mir-3073b, mmu-mir-3075, mmu-mir-3077, mmu-mir-3084-1, mmu-mir-3084-2, mmu-mir-3091, mmu-mir-3092, mmu-mir-3094,
mmu-mir-30c-1, mmu-mir-30d, mmu-mir-30e, mmu-mir-3109, mmu-mir-3112, mmu-mir-322, mmu-mir-324, mmu-mir-326, mmu-mir-33, mmu-mir-339, mmu-mir-343, mmu-mir-345, mmu-mir-3473d, mmu-mir-3473e, mmu-mir-3473g, mmu-mir-351, mmu-mir-3968, mmu-mir-3971, mmu-mir-423, mmu-mir-491, mmu-mir-499, mmu-mir-503, mmu-mir-5103, mmu-mir-5113, mmu-mir-5114,
mmu-mir-5118, mmu-mir-5122, mmu-mir-5124a, mmu-mir-5125, mmu-mir-5129, mmu-mir-5136, mmu-mir-5617, mmu-mir-5618, mmu-mir-5619, mmu-mir-5620, mmu-mir-5623, mmu-mir-5627, mmu-mir-574, mmu-mir-6236, mmu-mir-6345, mmu-mir-6371, mmu-mir-6374, mmu-mir-6394, mmu-mir-6397, mmu-mir-6400, mmu-mir-6406, mmu-mir-6407, mmu-mir-6416, mmu-mir-6418, mmu-mir-652,
mmu-mir-6539, mmu-mir-6541, mmu-mir-6546, mmu-mir-664, mmu-mir-6769b, mmu-mir-687, mmu-mir-688, mmu-mir-6898, mmu-mir-6900, mmu-mir-6901, mmu-mir-6902, mmu-mir-6905, mmu-mir-6907, mmu-mir-6910, mmu-mir-6911, mmu-mir-6913, mmu-mir-6917, mmu-mir-6918, mmu-mir-6920, mmu-mir-6921, mmu-mir-6922, mmu-mir-6924, mmu-mir-6926, mmu-mir-6928, mmu-mir-6930,
mmu-mir-6931, mmu-mir-6933, mmu-mir-6943, mmu-mir-6946, mmu-mir-6950, mmu-mir-6951, mmu-mir-6952, mmu-mir-6956, mmu-mir-6958, mmu-mir-6959, mmu-mir-6966, mmu-mir-6967-1, mmu-mir-6967-2, mmu-mir-6968, mmu-mir-697, mmu-mir-6970, mmu-mir-6971, mmu-mir-6972, mmu-mir-6978, mmu-mir-6979, mmu-mir-6984, mmu-mir-6987, mmu-mir-6990, mmu-mir-6998, mmu-mir-6999,
mmu-mir-7001, mmu-mir-7002, mmu-mir-7004, mmu-mir-7009, mmu-mir-7012, mmu-mir-7015, mmu-mir-7019, mmu-mir-702, mmu-mir-7024, mmu-mir-7026, mmu-mir-7028, mmu-mir-7031, mmu-mir-7034, mmu-mir-7037, mmu-mir-7039, mmu-mir-7042, mmu-mir-7051, mmu-mir-7052, mmu-mir-7054, mmu-mir-7065, mmu-mir-7068, mmu-mir-7070, mmu-mir-7072, mmu-mir-7073, mmu-mir-708,
mmu-mir-7081, mmu-mir-7085, mmu-mir-7088, mmu-mir-709, mmu-mir-7090, mmu-mir-7092, mmu-mir-7115, mmu-mir-7212, mmu-mir-7219, mmu-mir-7227, mmu-mir-7235, mmu-mir-7237, mmu-mir-7240, mmu-mir-744, mmu-mir-760, mmu-mir-7648, mmu-mir-7650, mmu-mir-7655, mmu-mir-7658, mmu-mir-7661, mmu-mir-7665, mmu-mir-7670, mmu-mir-7674, mmu-mir-7678, mmu-mir-7684,
mmu-mir-7687, mmu-mir-7a-1, mmu-mir-7b, mmu-mir-802, mmu-mir-8097, mmu-mir-8098, mmu-mir-8099-1, mmu-mir-8105, mmu-mir-8107, mmu-mir-8116, mmu-mir-8120, mmu-mir-872, mmu-mir-93
